Organism: Homo sapiens
Source: Harmonizome dataset DISEASES Text-mining Gene-Disease Association Evidence Scores 2025
Set type: disease
Association: gene-disease associations from automated text-mining of biomedical literature
Measurement: association by text-mining

Genes (56):
ENO2 CD68 CD34 CDC73 COL6A5 SH3BP2 KRT222 CCDC191 KRT7 KRT13 NGFR CALB2 BFAR CD99L2 KRT20 CD99 PCNA KRT14 ADGRG3 BCL2 CSHL1 SERPINA3 AMBN SLC50A1 PTH
MYOG PECAM1 KRT19 BNIP2 PROKR1 SYP ENAM SCN7A PTGER4 KRT5 CALD1 UCHL1 USP6 COL6A6 ATG16L2 FLCN KRT75 SLC37A4 TP53 CDH19 PMP2 PROK1 KRT17 TMEM117 ACP5
SPP1 DCHS1 SOS1 FGF2 PROKR2 ATG9B

Set: Epulis
